Regulator: FOSL1 (FOS like 1, AP-1 transcription factor subunit)
Species: Homo sapiens
Database: RegNetwork

Targets (600):
ABCF3, ABHD17B, ABHD4, ABL1, ACADVL, ACAP2, ADARB2, ADGRF2P, ADRA1A, ADRA1B, AHCYL2, AIF1L, ALDH3A1, ALOX12-AS1, ANAPC15, ANK3, ANKRD28, ANKRD30BL, ANO1, ANXA10, ANXA3, APBB2, APOM, AQP1, ARHGEF10L,
ARSG, ARVCF, ASAP2, ASB2, ASB5, ASB9, ASPRV1, ATOSA, ATP1B1, ATP2A2, ATXN7L2, BACH1, BAZ2A, BCAR1, BCL6, BCOR, BCR, BEND6, BHLHE40, BICDL1, BIN3-IT1, BLMH, BPIFB2, BPIFB4, BTK,
BUD31, C11orf68, C15orf62, C19orf33, C2CD2, C6orf47, CA4, CALCOCO1, CAMKV, CAMTA1, CAPNS1, CAST, CCDC116, CCDC70, CCNG1, CCR10, CDC45, CEMIP, CHI3L1, CHST4, CHST8, CIRBP, CLCA2, CLCF1, CLCN6,
CLDN6, CLIC1, CLU, CMAS, COL5A1, COL6A1, COL7A1, COMT, COQ10B, COQ8B, CPA6, CPEB4, CPNE8, CRABP2, CRKL, CROCCP2, CSF2, CSNK2B, CSRNP1, CTNNA1, CTPS2, CTSH, CTTNBP2NL, CXCL14, CYB561D1,
CYTOR, DDAH2, DDR1, DGCR8, DGKG, DLGAP1-AS1, DNAJA2, DRAP1, DTNA, DUSP4, DVL2, DYNLT4, DYRK1A, E2F6, EBI3, ECD, ECE1, ECPAS, EDN1, EEF1A1, EFTUD2, EIF1AX, EIF3J, EIF4E, ELOA-AS1,
ELOVL2, EML2, EML4, EMP3, ENO1, EPB41, EPS8L3, ERBB3, ESR2, ETFB, ETV4, EWSR1, EXD1, EYA1, EZH2, F3, FABP3, FADS3, FAF1, FAM131C, FAM138B, FAM180A, FAM78A, FBRS, FBXW4P1,
FDXR, FERMT3, FGL1, FIBCD1, FLI1, FOSL1, FTCD, FTL, FUT6, GABARAPL1, GADD45B, GAN, GARIN2, GCLC, GCNA, GDNF, GDPD3, GGTLC2, GIGYF2, GJA4, GKN1, GLTPD2, GNAT2, GNAZ, GNB1L,
GNL1, GP1BB, GPANK1, GPR68, GRHL3, GRPR, GSEC, GSTP1, HDAC3, HELZ, HEPH, HIC1, HIRA, HK1, HLA-DPA1, HMGA1, HOOK2, HOXD10, HPCAL4, HPDL, HS3ST2, HS3ST3B1, HSPA12A, HSPA5, HSPB6,
HTATIP2, ICA1, IKZF3, IL11, IL1RN, INSIG1, INSIG2, IQANK1, IRF6, ISM2, ITGA7, ITGAV, ITGB3, ITIH2, ITPR1, ITPRID2, IVL, JRK, JUN, JUNB, JUP, KCNH3, KCNK10, KCNK9, KCNMB2,
KCTD20, KDM3A, KIAA0319L, KIF14, KIF5A, KLC1, KLF1, KLHL21, KLHL22, KLK9, KRT16, KRT17, KRT4, KRTAP15-1, LAMA3, LAMC3, LCE3A, LDB3, LDOC1, LEPR, LGR5, LHX6, LINC01013, LINC01270, LINC02902,
LINC02908, LMNA, LOC100132078, LOC284950, LOC285762, LOC286238, LOC440028, LONRF1, LRRC74B, LRRC74BNL, LRRN4CL, LSP1, LTBP2, LY9, LYL1, LYZ, LZTR1, MACC1, MAD2L1BP, MAFG, MALT1, MAP2, MAP7D1, MAPK1, MAPK10,
MBNL1, MDC1, ME1, MED15, MFSD11, MGC12916, MIDEAS, MILIP, MIR125B2, MIR1266, MIR132, MIR139, MIR212, MIR22, MIR22HG, MIR29B2, MIR29C, MIR30A, MIR3117, MIR3165, MIR330, MIR3661, MIR4260, MIR4281, MIR4322,
MIR4435-2HG, MIR4479, MIR4653, MIR4743, MIR5008, MIR5702, MIR578, MIR632, MIR661, MIR711, MIR802, MIR9-3, MMP1, MMP7, MMP9, MOGAT2, MRPL40, MSC-AS1, MSH5, MST1P2, MTHFR, MYO1E, NBPF1, NDFIP2-AS1, NDRG4,
NEDD4L, NEK2, NEU1, NGF, NHERF2, NINJ2, NISCH, NLK, NOL4L, NOP53, NPAS4, NPB, NPR2, NPTX2, NR0B1, NR0B2, NR4A3, NRAP, NTS, NUAK1, NUP214, NUP98, ODAD1, OLR1, OPA1,
OR4C45, OR52B2, OR6B3, OR8B3, OR8G1, OSBPL10, OVOL1, P2RX6, P2RY6, PALS1, PATJ, PAWR, PCDH10, PCDH17, PCDHGA4, PCDHGB1, PCSK6, PDE4A, PDE4DIP, PDIA3, PGM5, PHF19, PHKA1, PHLDA2, PI4KA,
PIANP, PICART1, PICK1, PITPNM2-AS1, PLA2G2E, PLAUR, PLEC, PLEKHG4, PLEKHH3, PLEKHM2, PLP2, PMF1, POLD4, POLR2H, POU4F3, PPIL2, PPM1F, PPP1R13L, PPP1R9A, PPP2R1B, PPP2R5A, PRAF2, PRAME, PRAME-AS, PRKAR2A,
PRMT1, PROCR, PROK2, PRR15L, PRR21, PRX, PSMC2, PTH1R, PTN, PTPN4, PTPN7, PTPRR, PUSL1, PXK, PXT1, QRFP, RAB27B, RAB36, RABGAP1L, RANBP1, RARG, RASSF1, RB1CC1, RBBP7, RBPJL,
RBPMS-AS1, RCC1, REXO2, RFFL, RHBG, RHOBTB2, RILP, RIMS3, RIN1, RIT1, RNF115, RNF34, ROCK1P1, ROCK2, ROM1, RSKR, RSPH14, RTL10, RTN4RL1, RTN4RL2, S100A2, S100A3, S100A4, SACK1H, SALL1,
SAMD3, SBK3, SCARF1, SDCBP2, SDF2L1, SEPTIN4, SEPTIN5, SERPIND1, SERTAD1, SFRP4, SFTPC, SFTPD, SGSM2, SH3BGRL3, SH3KBP1, SHC3, SHOC2, SIT1, SLAMF9, SLC1A5, SLC24A2, SLC25A1, SLC26A1, SLC35E4, SLC38A3,
SLC39A5, SLC3A2, SLC40A1, SLC4A1, SLC4A4, SLC4A8, SLC67A1, SLC9A5, SMARCA2, SMARCB1, SMO, SNAP29, SNAR-F, SNCG, SNHG3, SNORA74B, SNORD62A, SNORD62B, SOAT2, SOS2, SOX9, SP7, SPRED1, SPRED3, SPRR1A,
SPRY3, SRPK2, SRRM2-AS1, SRXN1, ST7L, STAT5B, STAU2-AS1, STBD1, STK40, STOML2, STX16, STX16-NPEPL1, SULT1A4, SULT2A1, SYNPO, TAF10, TAF4, TANGO2, TBC1D17, TCF3, TEX19, TFPI2, TGFBR2, THAP10, THAP7,
THAP7-AS1, TLL1, TM4SF5, TMEM131L, TMEM265, TMEM37, TMPRSS13, TNFAIP3, TNNI3, TNXA, TNXB, TOP3B, TPD52L2, TPM1, TPPP2, TPRG1, TRAF2, TRAF3, TRIB1, TRIM33, TRMT2A, TSEN54, TSPAN1, TTC22, TTC31,
TTR, TUBA4A, TUBB3, TUBB4B, TUBB6, TXNRD2, UBALD1, UBC, UBE2H, UBE2L3, UBXN4, UCN2, UFD1, UNK, USF1, USO1, UTS2, VAPA, VASP, VDR, VGF, VGLL3, VIT, VPS13D, WASH2P,
WDR13, WDR81, WNT1, WNT2B, WWC2, XIRP1, YDJC, YPEL1, YWHAG, ZC3H12A, ZCWPW1, ZFP36, ZNF207, ZNF280A, ZNF280B, ZNF532, ZNF574, ZNF595, ZNF646, ZNF668, ZNF703, ZNF718, ZNF771, ZSWIM7, ZYX
